HP_ANOPERINEAL_FISTULA
Homo sapiens, MSigDB 2026.2.Hs, Human Phenotype Ontology

Anoperineal fistula. The presence of a fistula (abnormal tunnel) between the anal canal and the perineum. [https://orcid.org/0000-0002-0736-9199]

Exact source: HP:0005218

Members (9):
CD3G, ELF4, ITGAV, KDM6A, KMT2D, NCF4, PKP1, SYK, TGFB1
